Organism: Homo sapiens
Source: ChEA3 tissue library, fibroblast
Content: genes co-expressed with the factor in samples of this tissue

Co-expressed genes (300):
UNC93A, HHLA1, LRRK1, PRDM14, SCGB3A2, ABHD12B, C13orf42, NLRP7, RP3-406A7.1, GAL, RP11-277E18.2, YBX2, ARHGAP40, PDZD4, CALB1, TUBB2B, COL9A3, AC104076.2, CARMIL2, CTSV, EEF1A1P27, TUNAR, NANOGP2, RCOR2, NMU,
TNFRSF8, NMRK2, PTPN6, GRIK5, SYT6, ARHGEF16, PRSS45P, RP11-329A14.2, EIF4E1B, CST1, EPCAM, ATXN3, NODAL, CLN8, LHFPL4, ZIC3, ANO9, COBL, TJP3, CDC42BPG, PLAAT5, GPC2, TUBB2A, GDF3, ARHGAP4,
LMNTD2, IGLON5, ASS1P6, GABRP, CARD11, RNF44, RP11-92C4.4, VASH2, SPINT1, PRKCQ, RP11-1036E20.7, GLT1D1, CNTNAP2, VRTN, GLDC, RP5-875O13.7, ALPL, PDCL2, TFF1, F11R, SLC5A9, TPTEP1, RP11-347C18.1, SLC25A29, TMEM125,
ZSCAN10, TENT5B, MUC3A, GPC4, CST5, RP11-543E8.2, RP1-146I3.1, CRIPTO, FBN3, CRABP1, RP11-958J22.2, PRSS8, PHC1, ACE2, PAK1, RP11-83M16.4, NBEAL2, SEMA6A, DENND1C, RP11-759L5.2, PRR36, KCNQ2, RPRM, HOXB1, FRAT2,
LOC102724560, CLDN7, RPL39L, NASP, RCC2, LLGL2, RP11-166J22.1, NLRP2, KIF12, MAGEB17, AP1M2, B4GALNT3, GATM, GRB7, CTD-2537I9.19, BNIP3P9, FGFR2, SBK1, CLDN6, ISYNA1, PIM2, VANGL2, GALNT17, ARID3B, CRYGEP,
IQGAP2, LRRC61, MAD2L2, PALM3, RPSAP23, GH2, CBLC, PPP1R1A, MFSD6L, CBX2, PODXL, MBTD1, NTS, SP5, SALL3, HNRNPA1, ANKRD24, NMNAT1P3, LSR, RAD23BP2, SALL4, CDK18, RP11-395B20.2, KHDC3L, AP000593.5,
ZFP42, FABP5, GNA14, PRODH, HAS3, RP11-109P14.8, MYCN, MMP15, RBMXL2, PPP1R16B, WNK2, DBNDD1, JARID2, CAMKV, CKMT1A, SEPHS1, TSTD1, SCGB2A1, ECEL1P1, MTND4P24, C19orf84, GABRB3, RP11-240B13.2, OLIG3, SALL2,
NKAIN4, KDF1, ESRP1, SMARCD1, PLEKHG4B, RBPMS2, BCL9, PELP1, APELA, PPM1B, UGP2, ARHGAP45, RAB17, TRIM24, CRIP3, ETV4, TCF3, CBLN1, RIMKLB, SPTBN2, JPH3, UNG, LIN28A, CDH1, ACTA1,
MYL7, SYNGAP1, PBX2, VAMP8, CRYGFP, NPM3, LEFTY1, UGT3A2, KIF26A, SPINDOC, UTF1, RP11-392C20.1, N4BP3, CD24, AIF1L, COL26A1, ADD2, TRABD2B, MAP7, CGNL1, TDRP, RBM38, CFAP95, AXIN2, PNMA3,
USP28, DPYSL3, SNRPN, ARVCF, RAC3, PRKCG, RPS6P12, PALD1, PPP1R3B, GPRC6A, LARGE2, NHSL3, CHST4, ZIC2, NPM1P43, JPH1, GJA1, CAMSAP3, CKMT1B, CGN, SOX2, GALP, FOXH1, LAMA5, GIGYF1,
IGF2BP3, HMGA1, ZNF589, SPSB4, CECR2, VWDE, CYP2S1, DSG2, MAL2, DPPA2, LRATD2, OTX2, CLC, SINHCAF, COL18A1, TERF1, STXBP2, SLC16A9, PACSIN1, FGF4, HMGB3, RPS6KA1, EPHX3, IGF2BP1, MTA3,
COPG2, NKX1-2, PSIP1, SMO, RPLP0P11, RP11-429H5.1, CNMD, AC114755.4, FGFR3, AC007325.2, RHPN1, DSC2, LRRN1, PAICS, NSUN7, PRSS50, SLC2A3, PASK, PWP2, KDM1A, GLS2, POU5F1, CAD, ZNF204P, DNMT3B

Transcription factor: ZFP57 (ZFP57 zinc finger protein)
